Organism: Mus musculus
Source: Mouse Genome Informatics, Mammalian Phenotype annotations of single-gene genotypes

Genes whose perturbation gives this phenotype (25):
- Acp5 (acid phosphatase 5, tartrate resistant): Acp5<tm1Ahdm>/Acp5<tm1Ahdm> PMID:8898228
- Arsb (arylsulfatase B): Arsb<tm1Cptr>/Arsb<tm1Cptr> PMID:8710849
- Asap1 (ArfGAP with SH3 domain, ankyrin repeat and PH domain1): Asap1<Gt(RRS873)Byg>/Asap1<Gt(RRS873)Byg> PMID:31246957
- Atf2 (activating transcription factor 2): Atf2<tm1Glm>/Atf2<tm1Glm> PMID:8538792
- Bpnt2 (3'(2'), 5'-bisphosphate nucleotidase 2): Bpnt2<Gt(KST245)Byg>/Bpnt2<Gt(KST245)Byg> PMID:18539921; Bpnt2<Gt(RST634)Byg>/Bpnt2<Gt(RST634)Byg> PMID:18695242
- Cbs (cystathionine beta-synthase): Cbs<tm1Unc>/Cbs<tm1Unc> PMID:15622513
- Ccn2 (cellular communication network factor 2): Ccn2<tm1Kml>/Ccn2<tm1Kml> PMID:12736220
- Col11a2 (collagen, type XI, alpha 2): Col11a2<tm1Mne>/Col11a2<tm1Mne> PMID:11668593
- Col2a1 (collagen, type II, alpha 1): Col2a1<tm1Prc>/Col2a1<tm1Prc> PMID:12814946; Col2a1<Rgsc413>/Col2a1<+> PMID:26545783; Col2a1<Lpk>/Col2a1<+> PMID:22028304; 3 more
- Crtap (cartilage associated protein): Crtap<tm1Brle>/Crtap<tm1Brle> PMID:17055431
- Csgalnact1 (chondroitin sulfate N-acetylgalactosaminyltransferase 1): Csgalnact1<tm1.1Nari>/Csgalnact1<tm1.1Nari> PMID:21148564
- Cyp27b1 (cytochrome P450, family 27, subfamily b, polypeptide 1): Cyp27b1<tm1Star>/Cyp27b1<tm1Star> PMID:11416036
- Dym (dymeclin): Dym<Gt(GTR1.3)1Rul>/Dym<Gt(GTR1.3)1Rul> PMID:18852472
- Fgfr3 (fibroblast growth factor receptor 3): Fgfr3<tm2Wei>/Fgfr3<+> PMID:10200283; Fgfr3<tm3.1Cxd>/Fgfr3<tm3.1Cxd> PMID:10587515; Fgfr3<tm5.1Cxd>/Fgfr3<+> PMID:11181569; 1 more
- Fos (Fos proto-oncogene, AP-1 transcription factor subunit): Fos<tm1Pa>/Fos<tm1Pa> PMID:1423615
- Gy (gyro deletion region): Gy/Y PMID:15029877
- Hspg2 (perlecan (heparan sulfate proteoglycan 2)): Hspg2<tm1Nid>/Hspg2<tm1Nid> PMID:10545953; Hspg2<tm1Ref>/Hspg2<tm1Ref> PMID:10579729
- Ifitm5 (interferon induced transmembrane protein 5): Ifitm5<em1Pmof>/Ifitm5<+> PMID:29174564
- Ift80 (intraflagellar transport 80): Ift80<Gt(AN0245)Wtsi>/Ift80<Gt(AN0245)Wtsi> PMID:21227999
- Nlrp3 (NLR family, pyrin domain containing 3): Nlrp3<tm3.1Hhf>/Nlrp3<+> PMID:22558291
- Nppc (natriuretic peptide type C): Nppc<lbab>/Nppc<lbab>
- Npr2 (natriuretic peptide receptor 2): Npr2<cn-2J>/Npr2<cn-2J>
- Phex (phosphate regulating endopeptidase homolog, X-linked): Phex<Hyp-2J>/Y PMID:15029877; Phex<Hyp-Duk>/Y PMID:15029877; Phex<Hyp>/Y PMID:15029877; 1 more
- Slc10a7 (solute carrier family 10 (sodium/bile acid cotransporter family), member 7): Slc10a7<tm1a(EUCOMM)Hmgu>/Slc10a7<tm1a(EUCOMM)Hmgu> PMID:30082715
- Vdr (vitamin D (1,25-dihydroxyvitamin D3) receptor): Vdr<tm1Mbd>/Vdr<tm1Mbd> PMID:9275211; Vdr<tm2.1Ska>/Vdr<tm2.1Ska> PMID:23389957

Phenotype: disorganized long bone epiphyseal plate
a lack of the regular arrangement of the cells or zones of the epiphyseal plate
Identifier: MP:0006397
Parent terms: is a abnormal long bone epiphyseal plate morphology
